NELFA (negative elongation factor complex member A) (part 1 of 5)
Homo sapiens, GTRD 20.06

Method: at least one ChIP-seq meta-cluster of the factor in the promoter, -1000 to +100 bp from the transcription start site

Bound genes (13574):
AL161421.1, UMAD1, EPHA2, AL359711.2, DIXDC1, RAD23A, AC005696.1, NUDT18, ENSG00000225039, RAP2C, CYSRT1, TMEM87B, WASHC4, CCDC117, C8orf82, AC040904.1, LYL1, ST6GALNAC6, UROS, ATP11B, CD52, RUSC1-AS1, MITD1, MRPL15, DPH5-DT,
TIMM23B, CYRIA, CDADC1, SIRAL2, ANKEF1, FSCN1, LOC107984643, IMP3, CCNL1, SLC35A3, ATP6AP2, PRPF19, SOCS3, RNF126, PNPLA4, RNU2-2, PMS2CL, SATB2, LINC00668, FZD1, ACTR5, PHLDA1, TFB1M, NAALADL2, STK26,
IRAK4, SBDSP1, TMEM116, SLC38A2-AS1, ENSG00000263884, ENSG00000225850, MRPS31, EFCAB6-DT, WDR77, TP53BP2, SLC6A6, ENSG00000257327, VIRMA, SPAG16, YTHDF2, DEF6, NEK4, SPATA33, SOS1, B4GALT7, ENSG00000171570, TTC23, CBFA2T3, EXO5, DNAJA2,
HNRNPD, LINC02476, GNB2, EHMT1, RPS16, CCDC171, THRB, PIGL, FIP1L1, TFG, PLCG1, GPKOW, AL138762.1, BAHCC1, INVS, STXBP4, DGKD, HES2, PAQR3, FANCM, HIRA, VARS2, ENSG00000226819, ALG12, NDUFA7,
AC007686.3, SMDT1, ENSG00000275198, HEATR5A, CDK2AP2, MIR1302-3, ZNF695, PRXL2B, SLC13A3, DDR1, ZC2HC1C, RGS14, ELAC1, CR1L, ZEB2-AS1, IRF6, CDK2, GPR3, SPAG6, RAB32, DMXL1, SRRM2, NRDC, MAT2B, FAM86KP,
CRKL, HSDL2, LPIN2, TMEM167B-DT, GHDC, HDDC2, CCNYL1, CAPN5, AKT3, GAMT, ENSG00000279742, EEF2, FGD4, LINC00707, MAP2K7, ATF5, DHRS2, KLHL21, FANCI, NCK2, LOC102724135, MYCL, C8orf44, EXOC3, SAC3D1,
PAF1, FLYWCH2, CLIP1, NRAV, ADAP1, DDX51, Z95114.4, LINC01234, FRG1BP, IFT88, SPATA20, TIMM22, CSTF1, NR4A1, GFM2, AC092171.4, SOWAHC, DIMT1, TUBB4B, MAPK6-DT, IGF2BP3, BCAR3, CASP6, ATP5MC3, RPL36AL,
SLC35F5, ACSL4, ZNF717, SOX9-AS1, DTYMK, ENSG00000233661, ENSG00000267314, PHF1, MAP4K3, ENSG00000249673, TRMT1, STX5, PTPN23-DT, SPPL3, OSGIN2, TMA7, RBM14, ARFGAP3, SNX3, STKLD1, GSDMA, RPL13A, AP3S1, NGLY1, RNVU1-2A,
ZBTB11, UBXN7, SLC25A13, HIBADH, STEAP1, OLA1, CYB5D2, SAP30-DT, AC079447.1, PMF1-BGLAP, ST7L, GCSH, MRPL16, KPNA6, ARNT, EMSY-DT, CNTROB, SMG1P5, ZFHX3-AS1, RRAGA, NUDCD2, CDK11B, PRKCQ-AS1, JMY, ERP44,
CDC20B, SURF2, RPL23AP7, DLX4, DDX1, SLC39A13, SRSF5, ENSG00000259215, SLC9A2, CEBPA-DT, APLP2, INO80E, DDX19B, PROSER1, AC022916.1, CCDC3, APBB1, AC093249.2, NUSAP1, MARK4, PSMD8, PRKAR1B, RAP2C-AS1, RNF217, AL645608.1,
DMWD, AGBL3, SNAPC4, GARNL3, ELOB, ENSG00000272647, ZFP64, CYB5R2, C8orf76, TSPAN9, METAP1, H2AJ, RNF20, RAB40C, GTPBP6, NEK8, LAMP3, USP21, PER1, SENP2, KCNJ4, SYNGR3, GJC3, C2orf76, TMEM109-DT,
AC009403.2, MIR17HG, ZNF696, ENSG00000228393, CCDC43, RBM3, AGAP3, MIR3928, IL17RA, SHOC1, TMBIM1, RANBP2, ENSG00000280530, UBE2Q2P13, APIP, ENSG00000247735, SLC25A20, GPR19, MBTPS1, GCDH, CYB5R4, PREP, SDHAF4, LINC01271, ZNF91,
B3GALNT2, ANTXR2, TTC9C, CBR3-AS1, CHUK, RASA2, ENSG00000244627, AC008734.2, DCAF15, RFPL4B, TBP, FAM86C2P, DDX39A, QSOX1, AC009118.2, GPRASP3, ZDHHC20, MIPEPP3, SNORD60, ENSG00000267022, RPS6KA5, SEPSECS, NRSN2-AS1, SRRD, WT1-AS,
RDH11, CDK12, CALB1, AC040914.1, CXCL2, KDM7A-DT, ZNF791, TAPBP, CHRAC1, RXRA, RPL39, TMX2, C5orf24, BAD, AL139035.1, MRPL1, ZNF658, TMEM9, LIPH, GAS5, SETD6, RPL22, COL5A1, HEMK1, C2orf69,
MAGEA12, SIRT6, MTNAP1, LOC124901355, AC074032.1, ENSG00000260148, AMHR2, LOC124906712, USP46, ENSG00000248278, SLC18B1, SLC38A4-AS1, AMIGO1, PEX14, CYTH3, MAP7D3, THEM6, PRDM10, ELOVL1, MAPK6, EXD1, RELL2, PHF20L1, GATD1-DT, ENSG00000237054,
PEDS1-UBE2V1, COMMD5, ANK1, PEX10, SOX12, DYNLL2-DT, TSNAX-DISC1, LPIN3, SPNS1, PPWD1, ABHD6, ENSG00000259788, FLNB, UTP11, ENSG00000283234, HELQ, STX1B, RAI1, ZC3H6, CAMTA2, ZCCHC10, PDIK1L, ERH, DHX58, LRWD1,
MOCOS, FBXL19-AS1, CNOT12, BIVM, MZT2B, ANKRD42, IGF2BP1, DDA1, ZYX, NONO, DEDD2, BAG3, ENSG00000225264, SMAD4, MRPS34, ZNF92, ENSG00000249141, CHN2, KANSL1L, ENSG00000230832, UNKL-AS1, PERP, CFL2, SLC7A5P1, KICS2,
ENSG00000254762, SLC25A19, NDUFB2, ENSG00000237945, DGAT1, EHMT2, SNRPA1, POLR3GL, MIGA1, VPS13D, AL662844.4, AC018653.1, EIF1AD, ENSG00000141979, GTSE1-DT, ENSG00000231294, TWF2-DT, IKZF5, TUBA3FP, SPPL2A, ZNF236, UNC79, MIR3646, MRPL39, SLC49A4,
PLS3, CCDC146, ENSG00000273299, REXO4, CDK7, CABIN1, COX6B1, POLD1, KHDC4, TMEM184C, METTL6, EDEM2, ENSG00000279140, CDC40, FECH, ENSG00000259053, RASA3, RNU1-2, IARS1, CIDECP1, DYNLT1, MBNL2, CD68, ZNF692-DT, GEMIN7,
ENSG00000231154, LAMP1, ENSG00000283208, MPST, VPS36, DCTN6-DT, ENSG00000258568, VPS39, SIGIRR, ZNF468, ZNF614, NAT1, F2R, CENPL, METTL18, PSMD7, COMTD1, AC087239.1, CENPV, PSMG2, LINC02614, TMEM255B, EIF2S3, SLC22A4, SPIN4,
TIMP3, ENSG00000225727, PRKAB1, DENND6A, ZCCHC7, AKR1C3, MRPL24, GAK, RHOT2, UBA3, PLEKHA1, SIPA1L3, PRRG1, ACBD4, VPS72, ZNF623, GLI1, PPIP5K2, GPN3, SPR, REXO1, SSX2IP, PRKAR2A, TSR3, TMEM39B,
AHCY, DGKE, JADE1, ENSG00000281566, SSR4, ENSG00000279744, NISCH, ZSCAN12, PTCH1, METTL25, OXA1L-DT, CRPPA-AS1, TCERG1, ENSG00000257839, DCBLD2, GTSF1, NAPA, ENSG00000197536, METTL14-DT, HNRNPH1, RBM45, CAPN1-AS1, SNHG7, CALU, DZIP3,
DDX59, PKM, HMGA1, ENSG00000256861, AC137630.3, PRPF18, LNPEP, CD99, PABPC1L, APOBR, DOP1B, ABCA8, DBI, CDK16, NKAIN4, ZNF845, ADISSP, DNALI1, THNSL1, TJP1, H2BC4, EFR3A, DHRS13, AC019131.1, PGRMC2,
PPP1R9B, URGCP-MRPS24, PRXL2A, ENSG00000184220, SNPH, ERG, ETNK1-DT, TOLLIP, TBC1D31, WDR93, GCLM, GALNT12, CDCA7L, FRG1, CASP10, TTL, PTHLH, STAT5B, ENSG00000279259, TGIF2, CHAF1A, ARF4, PLEKHM3, FGF14-IT1, HDAC5,
STIM2-AS1, PHKB, TLCD3A, ABCD1, WASL, TMEM259, FAM216A, COG2, TMEM60, ENSG00000280417, COX8A, PARP11, KLHDC10, HK2-DT, FGF11, TLN1, NOC2LP1, ADAMTS5, CMC1, PTRH1, CXCL3, SLC12A4, MTMR1, BIRC5, RBP5,
SEMA4B, LRBA, SLC35B2, TNRC6B, HIP1R, SPOCD1, LOC100996660, EXOSC6, RPL3, ORMDL1, DCK, NCOR1, DPYSL2, ENSG00000267395, SMURF1, ENY2, RAB36, AKIP1, CASTOR3P, PNRC1, MATCAP2, PDCD11, SH2B1, ZBTB49, COX7C,
AC068580.1, DST, NKIRAS1, SUPT20H, ENSG00000249846, NFYB, NBPF26, YEATS4, FHIP1B, TTC13, IL17RB, ENSG00000238058, CNOT3, GAREM2, NUP214, RNF169, WDR37, IL4I1, GLYCTK, ANAPC11, UBQLN1-AS1, SAP30BP, BAZ1A-AS1, ASNS, MIX23,
ATP5ME, STK38, LFNG, ADGRD1, RANBP3-DT, KHSRP, NUDT19, SPRED1, ATP13A4, EWSAT1, TYW3, PELI1, DPH1, MT-TE, SEPTIN7-DT, ENSG00000234062, YPEL3, HSD17B8, MIR3180-5, EID1, DUSP7, CEP68, OGG1, PPP1R12A, GAS2L1,
ENSG00000259700, ENSG00000269476, DYRK3, CEP170B, CERS6, CHP1, COMMD7, RPL18A, ENSG00000266575, AC087752.3, IRF2BP2, CASC9, RNPEPL1, LINC01144, TMEM30A-DT, GFOD3P, NOLC1, SDF2L1, ENSG00000257489, AL359397.1, PUS10, SNAPC1, MID1, ERO1B, ATP6V0A2,
ARHGEF12, GATA5, TTPAL, TMEM131L, ITPR1, AL139246.5, ZNF891, HJURP, PTTG1, ZNF530, UBE4A, IFITM3, TBC1D17, WDR55, PIGO, TIMM44, FRA10AC1, ZNF100, LINC01215, PHPT1, TM9SF2, SPIDR, MANEA-DT, PRORP, RBM34,
BMS1, PRPF8, GALNT7, ENSG00000226803, RANBP6, NPRL3, AP005262.2, PRSS21, OIP5-AS1, TTI2, LINC02321, KNTC1, AC064836.3, ENSG00000260018, ENSG00000280987, PTK2, AHR, AL355001.2, CEP76, ACCS, GABRB3, DEAF1, ENSG00000260342, PARP4, ENSG00000260874,
ABHD1, ENSG00000105793, ARHGAP4, ZNF780A, DELE1, MTMR10, WDR12, AHCYL2, SNAI1, RNU5D-1, UBR7, MEMO1P4, AL034548.1, HACE1, FAM24B, GCAT, STRN4, ANKRD39, CDC14A, MTHFD2, PLEKHA2, TJAP1, THTPA, RNPS1, SIRT3,
AC104187.1, RHOC, HS2ST1, DNMT1, ALDOA, NOS1AP, LINC00612, OSGEPL1-AS1, GEN1, MAP3K13, BRI3, ZNF687, SLC35E4, CHST10, ENSG00000250349, MECP2, ENSG00000277460, FBXO15, ZNF252P, KLHL2, MAP3K20, PPP1R3E, VPS26C, CD82, PSMC1,
FBXO42, DFFB, ENSG00000266885, ZBTB41, TRAK2, H3-3A, FOXJ2, ENSG00000267905, CIRSR, ADSS1, ACTN1, CFAP298-TCP10L, ENSG00000279212, RINL, ATMIN, DPF1, MIEF2, KMO, GPR162, MND1, TMEM127, ASB6, MARCHF5, AP2A2, TMEM187,
TGIF1, ANGPTL6, MAPK3, BASP1-AS1, SETD9, G0S2, MYO19, AL592494.2, U2SURP-AS1, LYAR, PPP6R3, ENSG00000226912, LANCL1, ZMAT2, RHBDF1, MED30, SSX3, GOLGA8A, CZIB-DT, NAAA, AP2B1, ENSG00000283515, ENSG00000124593, RHOQ, ENSG00000227398,
PHF14, ATP23, CLPTM1, HERC2P2, TRRAP, RBM12B, ICAM4-AS1, HYKK, ZNF862, ING2-DT, HSPA5-DT, AC023509.3, CDC42BPA, ENSG00000261553, PYURF, SMC6, OSER1, ARHGEF2-AS2, ACVR1B, KLHDC3, LINC03100, PGAP3, GSEC, SLC20A2, PCOLCE-AS1,
SYNGR2, AARD, CCDC71, CLSPN, AC140725.1, HNRNPLL, LMBR1L, AC105020.6, ATP5PO, FAM107B, GGNBP2, TBX6, IKBKB-DT, TNFRSF1B, ABRAXAS2, ATP6V1C1, NUDT8, EXOC6B, ENSG00000283411, OSBPL8, RNASEH2B, ENSG00000229988, GDAP2, FSIP1, ENSG00000213904,
ENSG00000259784, NRBF2, NOA1, KIF2A, AC079801.1, CCDC80, SLC25A40, CARM1, IFNGR2, EEIG2, AL590705.1, GADD45A, PPAN, STRADA, LINC00240, LRFN4, ZNF343, TMEM191B, PTGER3, SMIM29, PANK2, ENSG00000258790, SLC60A2, KBTBD4, LINC01275,
ENSG00000279859, ZNF276, RAB8A, ARMCX5-GPRASP2, AK9, ENSG00000278822, NUTM1, NPTN, FBXO48, RLIG1, CARMIL1, IKZF4, MIR3678, SNRNP48, SLC41A3-AS1, MED28, ST14, ZNF624, ENSG00000141858, RASSF7, SYNCRIP, SNORA21, LINC00863, TMEM179B, NTMT1,
CCDC85C, MTMR9, URGCP, PDCD6IPP2, FOXO4, AACS, GRTP1, LOC124905134, EFNA3, ZNF587B, EPHX2, BLTP3B-DT, PAK4, SPTY2D1, LINC03015, FNTB, CHST2, KLHL12, ZNF84-DT, SNAP29, KIF21A, ZNF747, LINC02739, MRPS16, WDR11-DT,
MRPS7, GDF5, ETFDH, ALDH2, ENSG00000259827, ENSG00000257622, NCAPH, RDX, TOR1A, TDRKH-AS1, FOXC1, RABEP1, MTIF3, MAST1, ENSG00000169093, ENSG00000257433, MTF2, DIPK2A, ENSG00000226933, AGO3, ABCB9, BCL3, PREX1, COQ10B, CENPBD1P,
TECPR1, INO80C, U2AF1L4, ZKSCAN4, ODF2L, CROT, ENSG00000215237, ARHGAP1, SEC14L4, MAML2, DENND4A, LNPK, TWSG1-DT, SMG8, KCNN4, SAMMSON, PBRM1, LSM12, ENSG00000186184, TRIQK, ENSG00000258101, ENSG00000258038, SPEN, INSIG1-DT, GPAT4,
VPS9D1, HBG2, TIMM10B, TTC38, DENND2B, UBA6-DT, HOXA11, C14orf119, FAM3A, HPCAL1, TNIK, DHDDS, BBS1, ECE2, IFT56, FCHO2, ZNF557, COA7, TXNRD2, EGR1, AGAP1, PYROXD2, KDF1, SLCO4A1, LINC03021,
ZEB2, TRCR1, CASP3, HDHD5-AS1, MIER2, SPECC1, CCT7, TAPT1-AS1, TNXB, TSC22D1, AL513320.1, HMOX1, XIST, GTF2A1-AS1, BCL7A, H1-4, ZNF718, ASCC3, ST8SIA6, AC010761.6, LINC01972, PMM1, ENSG00000246877, AK7, OXR1,
LINC02579, NOL7, WDR74, MRPS11, MIR1538, SOCS5, TRANK1, HMG20A, ENSG00000254692, UBAC1, LDAH, CKB, B2M, POMGNT2, SNORA48, AL136309.4, PTGFRN, BRD3, ENSG00000124224, TLR5, PKP4, ENSG00000233246, PIK3C2B, ALKBH7, ITPKC,
MST1, SLC30A7, TRIM25, PPP4R1, TINF2, PACS2, SNORD55, SRXN1, MAGI3, GFI1B, FLOT2, ING5, ATAT1, R3HDM2-DT, PPTC7, CREB3L2, ZNF783, MCOLN1, LINC02125, CUL2, EXOSC10, LENG1, ENSG00000271538, ZNF699, PYM1,
LINC02980, STOML2, STIMATE-MUSTN1, AC009309.1, PTPN18, XRCC1, STX16-NPEPL1, CHMP4B, ISY1, AC010504.1, URB2, FBXO47, PSMB1, CPNE7, ARHGEF2, RB1, SLC71A2, RNF4, MIR3143, INTS13, BTG3-AS1, TRAF2, MEF2A, ANO8, ZSCAN26,
SNAI3, DMKN, SAMTOR, PAX6, ROCK2, ARID1A, FAM234A, EPG5, SUPT5H, NEFH, PPP4R3B, IRAG1-AS1, KDM6A, RNF139-DT, ERAL1, SLC43A3, ENSG00000265342, PSTK, TNKS2-DT, SCP2, RUNDC1, AC092279.1, ZNF646, RPAP3, ZNF816,
ENSG00000185168, ENSG00000260274, TRNP1, ENSG00000278200, FAM13A, STON2, SNORD46, WDHD1, TAX1BP1-AS1, HOXC6, P4HB, SYVN1, ZNF175, POLR1F, CDKL1, ZNF140, EOLA2-DT, FAM86FP, ATF6-DT, EIF5B, PLD1, NINJ1, ZNF322, GDF15, SPMAP2L,
NAB2, MED10, SNRPD2, STARD5, ARRDC3, SNHG21, IFT20, NDUFC1, FAM91A1, HAUS2, BAZ2B, FBXO17, METAP1D, SMC3, MAPK7, MIF4GD-DT, RAB3IP-DT, HSPA14, VIM, MEOX1, AC012485.1, ZBED8L, ZNF619, ENSG00000228283, ENSG00000264772,
VEGFB, KATNAL1, HPS6, CCNH, DYRK2, ELOVL3, TBC1D9B, ADIPOR1, USP24, KIAA1958, PSRC1, WDR54, DDX39B, COQ8A, LANCL2, AC006299.1, CLCN7, SEC24A, COX7B, MYO1E, ENSG00000254860, AL049597.2, ATP8B2, LPGAT1, DPY19L3-DT,
ANAPC5, ZNF813, ENSG00000273734, IPO4, AC022098.2, SUGT1P1, TRAM2-AS1, ECI2-DT, RPL9, GPR108, KCTD1, HBS1L, DCAF7, SMURF2, MMAB, PLP2, WIPI1, AP001432.1, ALKBH5, PLA2G12A, TENT2, DYNLRB1, NAB1, ZNF713, CTU1,
UQCRC1, GRWD1, LINC00689, TMEM98, CALR, PPCDC, SYNJ2BP, KRI1, ANKRD26, COG8, LINC03008, HYPK, LIPT1, TRIM44, CAPN10, AL133343.1, ANKRD24, WIPF3, ENSG00000178082, ENSG00000249650, TXNDC17, THBS3, C10orf95-AS1, NLE1, NPC2,
CCND3, PRR5, MOB3C, ENSG00000225880, SLC48A1, ENSG00000230337, AP001453.1, TTC27, POLR2J2-UPK3BL1, FBXW9, SKIC3, MXD1, CHURC1-FNTB, SOCS4, BUB3, ENSG00000267827, SMTN, UBL3, CLDND1, ENSG00000228791, SBF2-AS1, DOK1, CASK, TENT5B, RND1,
HENMT1, TMEM182, EVI5L, GSDME, GON7, SRSF6, TADA2B, LOC115308161, RFX2, MAIP1, AC010907.2, RN7SL832P, CGRRF1, NRSN2, AC021188.1, TP53RK, ZBTB40, CTNS, RETREG2, ENSG00000253603, MYOM2, SLIRP, CC2D1A, CLK2, LMNB1,
ENSG00000258017, ITGA9-AS1, TMEM107, DUSP3, ERI3, RAB11FIP4, TUBB6, TBC1D25, CEP19, PRPF4, ZNF473, ENSG00000276784, METRN, CAPZB, FAM168A, GSN, ISCU, SIX1, KLHDC1, ADCY9, POFUT4, IWS1, HLA-L, PLPP6, TM9SF3,
CPNE8, MITF, ENSG00000234690, ZNF358, DBIL5P, H2AZ1, ENSG00000225806, CLHC1, SNTA1, PRRC2A, YIPF2, TMEM14B-DT, RPUSD1, AC126175.2, OTUD5, SNRPA1-DT, ATG7, COPS2, LIFR, SPATC1L, IMMP1L, DNAJC9-AS1, RCN3, PEX6, ENSG00000258633,
TNPO1, DNAJC13, FAM178B, METTL15, MBD6, SLC4A1AP, NIT2, CBR1, PSMA3, AC008897.2, YY1, DUSP28, RECQL4, ENSG00000271855, GUF1, APBA2, OTUB1, VCP, ENSG00000169084, UBAP1, CCDC88C, ZNF77, ZNF283, CNOT11, CEP131,
POLRMT, SSNA1, POLE4, ENSG00000231840, SLC9B2, LOC105375523, ATP6V1H, ULK3, IGBP1, IST1, MRPS22, UTS2B, HPDL, ARMC10, LIFR-AS1, NUDT22, NAA25, CDC37L1, SYNJ2, ROBO2, TANGO2, ATP5MG, RPL23, POP7, SOAT1,
AKAP2, POLR1HASP, ENSG00000186301, DMC1, MRPL33, RAB35-AS1, MRS2, IL23R, INPPL1, ICMT-DT, ASF1A, HACD1, TSR1, LMAN1, FAU, ZNF226, YARS1, ZNF75D, AP001107.3, RFC5, HESX1, TNK1, TRMO, EVI5, CDC37,
HEY1, GUSBP1, LUC7L2, AC027307.1, UBE2O, ENSG00000256982, LOC388282, MYH10, TBL1X, SORBS3, ZNF740, MRPL50, MPI, COX10-DT, MHENCR, AC020922.4, C16orf95, DESI2, ENSG00000278077, H4C2, ENSG00000230185, QPCTL, PSMB5, MBOAT1, ANKS1A,
ANAPC15, CHIC2, CCDC25, DNAAF5, TIMCC, MRPL20, GLRX2, ENSG00000267952, MNAT1, R3HDM4, CPNE1, RERE, OS9, GARRE1, RHOF, GTF3C1, RPE, CYB5R1, WHAMM, SPATA1, ENSG00000230021, GDI1, ENSG00000244265, LOC105370103, PLCD3,
AL158151.3, AL365436.2, SOCS3-DT, BRD10, AP001062.2, CD164L2, ENSG00000272277, RBM17, EDC3, PHF3, RCAN3, ACTB, ZNF182, VMAC, CELF4, TIA1, ENSG00000257221, NDUFA2, ENSG00000224897, LINC02210-CRHR1, CDKN2AIP, PLEC, SEC62, HOMER1, ARL6IP5,
ANKRD13C-DT, EXOC4, LIN9, KIAA1143, RBM15-AS1, GOT1, POLG2, SWAP70, EIF2AK3-DT, TET3, RRAS, TOLLIP-DT, CISH, CCM2, CD33, COPB2-DT, SUGT1P3, MIGA2, ID2, GPR146, CKAP2L, AC023790.2, SERPINB6, TMEM263-DT, NME7,
BMPR1A, THAP2, EPCAM, SPG21, MAGEC1, EIF3B, CTSB, MRPL17, NAA40, ATP6V1G1, UGGT1, SLC38A12, ARIH2OS, SERINC4, ATXN7, GPN1, IER3IP1, STOX1, NFIB, FGFR1OP2, ENSG00000277583, ADAM17, IFT43, NUP50-DT, ARL15,
AP1G1, AC012358.3, NOL11, GPR158, GGPS1, RSL24D1, EIF4H, HSPD1, CDK8, PRR12, SYNJ1, ARHGEF6, ACLY, ENSG00000247199, NORAD, GRIK1-AS3, URM1, RBAK-RBAKDN, FBXO6, COX14, FKRP, SLC33A2, CD47, ENSG00000267416, PDXDC2P-NPIPB14P,
CSAG1, RNU11, PPM1D, NOL8, CAMK2D, MYPOP, SLC2A4RG, OPLAH, XPC, CHMP5, ENSG00000273106, PDE1B, LINC00662, SPATA17, IFT22, FGD6, ENSG00000267699, SEC63, ARPC4, RABGEF1, GOLGB1, C17orf114, SRP9, ALDH5A1, SLC38A1,
CHCT1, NDUFV1, AC004233.3, MOB4, NUDT12, ESRP2, ERF, ZNF341, SNRNP35, ATP2B1, UGDH, NR2C1, WASHC2A, TMX1, ATN1, DDX50, NXT1, TRIB2, SLEAR, CLPP, NPC1, HLCS-AS1, CRYZL1, SEPTIN7P11, FBXO11,
IPO5, PVR, FAM120C, ENSG00000231584, CSRP2, PSMD3, PEBP1, PLXND1, NR3C2, SPSB3, MYL11, HS3ST3A1, ELK3, DRG2, LRRC56, PLEKHH2, DNAJC21, TSC22D2, CENPE, PRDX5, MIR5091, TRPT1, RNFT1-DT, DDX60L, RELN,
RPS19BP1, LARP7, RACGAP1, DRAM2, SDHC, UNG, SIX4, AC015795.1, NOP53, ZNF674, DIO2, QPRT, FAM168B, ENSG00000251298, ACP1, AC012313.7, UBR1, C1orf216, TCEANC2, TCAIM, ENSG00000260000, NXT2, POLR3C, DYNC2H1, ATIC,
CMC4, ITPR3, LAMTOR1, PNN, SHC1, DNAJC24, TFEB, LOC101927609, CSTPP1, RN7SL2, USP31, GNL1, RPUSD2, TULP2, MIRLET7I, AC026471.1, LINC01572, FOXA3, B3GNT2, TEX30, RRAGB, NUP62, ACTN2, ENSG00000279446, PLAG1,
ANAPC16, P4HA2, FGFR1, PGRMC1, MAP1B, CATSPERE, UQCC2, ENSG00000272663, AC104662.2, ENSG00000229140, ARF1, ATRX, ETV5, PROSER2-AS1, RBM27-POU4F3, POT1, USO1, RCSD1, MCM5, RALGPS1, LCDR, KPNA1, TAF9B, B3GAT3, ZNF431,
TCF24, MYD88, ENSG00000267475, LOC101927572, SPECC1L, WDR38, LYPLA1, VPS52, TIGD3, ENSG00000243501, TSPAN14, UBE2R2, ZNF771, SLC35A1, MIR4757, WDR89, NME1, APBB2, AF111167.1, TRAF4, ENSG00000251131, ATXN3, INCA1, PPIL6, THOC5,
CRTC2, CENPS, MRPL45, PTPN6, PRR14L, ZC3H11A, CLUH, LOC100507053, ZDHHC17, ENSG00000271784, ATP5MK, DMTF1-AS1, C14orf93, RHOD, HUS1, ZNF202, ENSG00000267385, CYB561D1, AC005332.4, FAM86JP, NQO2-AS1, ZNF106, EML5, SLC35A5, CUX1,
IPPK, AF129075.2, ENSG00000259984, FUOM, ZNF320, ZMYND19, RNF168, ORMDL3, GABARAP, TMEM63A, AL136172.1, ZNF362, DDX54, SAP30L, PSMC5, REL-DT, TERT, ALDH4A1, AC098850.2, MSH5-SAPCD1, FBXO27, LINC02166, ERCC3, ITPRIPL2, ASS1,
ENSG00000227540, NAA11, SPAG8, TRIP6, AL160291.1, ZNF84, TOP2A, CYP3A5, LINC01003, LLPH, ATP2B1-AS1, AC026191.1, TPCN1, TRPC1, ENSG00000258982, HEBP1, AL449266.1, AC074135.1, LOC100419928, TTC14, ENSG00000260493, BRCC3, CYP2R1, LYN, KIF14,
TTC7B, APEX2, HSF2BP, AL354892.1, SKIDA1, TAOK1, TIMELESS, CAB39L, DRC3, SANBR, SNORD84, A1BG-AS1, RUFY2, ZNF304, PDRG1, ICMT, MDH1B, CEP43, AC079949.2, RGS12, THOC2, IL4R, BTG2, NEDD8, LRP12,
EEF2KMT, KAZN, SMC2, RER1, VASN, PURPL, RAB3D, PGF, SLC71A1, IFI27L1, SNX1, MRPL54, IPO7, CRY1, MTO1, TRIM59-IFT80, ITPRIP, PDCD2L, TEAD4, KLF16, AGTRAP, C9orf163, HCFC1, SP1, JAG2,
PLEKHB2, TYW1B, ALOX5, ITGA5, MTMR4, FTL, ENSG00000267598, FHL3, CDH13-AS2, VWA5A, MRPS21, CACNA2D2, DNAAF1, MLH1, MICALL1, CHAC2, GNPDA1, SLC41A1, DENND6B, ZNF852, SLC9A5, ENSG00000258741, ANKRA2, EMP1, APMAP,
HOXC9, AL138831.2, ENSG00000256377, ELOA, FEN1, NPM1, EEF1E1, C11orf21, CEP89, CAPS2, KAT6A, RNVU1-22, VTI1A, GPD1L, ZSWIM7, CCDC24, ENDOG, POFUT2, CBR4, ALG5, RSF1, SEC11C, SLC16A6, SNORD118, ZNF518B,
SLC67A2, ZNF143-AS1, PPP1R15A, ZNRF2, TNFRSF21, UNK, FAM86C1P, ARFGAP1, FSD1L, CDC42EP4, LAPTM4B, TXNL1, CREM, ENSG00000280607, CNPY2, LRRC14, KIF21B, PTP4A2, SPIN2B, C6orf136, EXOSC5, ELF4, GNB1-DT, MRPL57, STK10,
LINC02288, CROCCP2, SLC9A8, RPP25L, SEC24B, YIPF6, LEKR1, GSDMD, PTGS2, CD101-AS1, PLSCR2, NMRAL1, NUTF2, ARMH3, SLC12A5, AMZ2, ENSG00000228288, NUDT19P5, PPID, CHLSN, METTL21A, NDFIP1, ENSG00000258125, GCLC, ENTR1,
FAM8A1, DENND10, WDR5, ENSG00000272562, ALAS2, MCM10, ISOC2, AARS1, KDM4C, ETFRF1, BCDIN3D, AC068831.6, ENSG00000233098, RTL8C, NCOA3, AP1S1, ENSG00000270344, MAML3, PLPPR3, ENSG00000236617, BRMS1L, HIF1A-AS3, BTN2A1, FAM86HP, CST3,
ENSG00000275294, DIS3, ZNF200, ABCF3, SF3A1, LOC124901619, MSRA, MEGF6, MRPL47, HBM, PIEZO1, AGBL5, CTCFL, FAM227B, RADIL, DAB1, SH3BGRL2, DHX32, DNAJB2, LOC107984948, GSR, AC002470.1, MARCHF6, PDXP-DT, ZNF687-AS1,
BEND3, DPP3, TESC, IER5, EEA1, SLC9D1, ALG3, XPA, FOXP1, AC138207.4, WDFY1, SLC37A4, SCD, SLC25A51, ITPR2, USP53, TRERF1, PPM1J, ATP2A1, NDOR1, ENSG00000270562, ANXA11, BEGAIN, SIVA1, OTUD7B,
CLSTN1, PGGT1B, H3C1, PWWP2B, VAMP2, RETREG3, ENSG00000255104, RAG1, EIF4ENIF1, SCAMP1-AS1, CDC42SE1, MEN1, EPS8L1, EVC, NEK2-DT, MOCS2-DT, BCL2, JADE2, ZYG11A, ENSG00000269961, PPP1R2, ZNF833P, HDDC3, NDFIP2, CGGBP1,
TMEM62, APOBEC3F, ENPP3, AMMECR1, FAM161A, CCDC120, ZNF786, PPP1R3B, SDHAF1, VPS50, ALKBH6, CENPX, SNORD104, B9D2, GPBP1L1, DUSP14, HADHA, SOD1, ACAP2, FAM162A, PRPF40A, TGS1, FAM174B, H3C7, ABCA5,
TEX264, SLC29A3, FBXO36, ENSG00000226756, CNNM3, ARHGEF37, SLC30A6, PYCR3, ANKIB1, RNF43, NCOA1, MPHOSPH6, MMACHC, CRACR2B, MAP3K2, PEX16, GATA6-AS1, NKD1, EIF5, DSCR8, IFT122, B4GALNT1, ZNF701, SCPEP1, ENSG00000260714,
JOSD1, GGCT, NEPRO-AS1, LHX6, FBXO3, ENSG00000242337, MAPK1IP1L, RELT, LOC127814295, ARRDC2, BRD8, KDM2A, H2BC11, FAM86GP, AL158211.3, EXOC8, PNPLA3, UBE2K, SPDL1, TBC1D2, AC004156.1, TMEM183A, ATP8A1, MELK, BCL2L13,
POMGNT1, MAPK8, ACBD3, MPND, CSNK2B, TMEM121, RACK1, ENSG00000257800, RPS6KB2, RWDD2A, ZNF385A, TGFB2, FAM111A, C4orf46, ENSG00000269303, RAB3IP, DPY30, ENSG00000227799, CCT8, ZNF432, ENSG00000279993, VPS35, GTPBP8, NHERF1, ENSG00000272662,
ZMYND12, LOC101928053, PTBP1, GANC, SEPHS1, GHET1, PABIR1, SRP14-DT, MTPAP, VDR, LOC101927687, LIMK2, ROM1, SACK1G, SDF2, NHSL3, AP000547.3, HECTD1, ZNF260, NUDT2, BIRC2, EPB41, ZNF207, LBR, CASP8AP2,
CDIPT, B3GNT5, TMEM165, ICE1, ACOT2, KCTD5, RAB33B-AS1, ENSG00000279114, MIR3936HG, MED14, ATP6V1E1, ZNF32, TOMM70, EXOC1, ZNF724, POM121, NFE2L1-DT, BPNT2, TSKU, ATF1, SPHK1, ENSG00000228015, ZDHHC18, ENSG00000255517, ENTPD7,
BRAF, AKAP10, INPP4A, WIPF2, MIR4710, HFM1, PUDP, ENSG00000231881, AC053503.5, TAF7, SIRT1, ARHGAP18, EMC6, DENND4B, AL356488.2, COPRS, AC005562.1, AC005614.1, MED7, AP000347.2, SCYL3, RDH14, PPP1R35, CHST11, ENSG00000255254,
PATL2, RLIM, SUOX, C11orf58, TMEM106C, CTTN, H6PD, CEP164, JKAMP, RNU6ATAC, SPMIP4, MED9, RNF7, MT-TH, MAFA, CSTF3-DT, XBP1, TIAL1, PI4K2A, CRLS1, TLE5, ZNF511-PRAP1, AL353801.3, TP53I13, DOCK4,
HES4, RPGRIP1L, ATXN2, LMNA, IRF2-DT, GSTO1, TBC1D8-AS1, OGDH, RAP1B, DIS3L2, YWHAQ, ETFA, CAPRIN1, H4C16, NDUFS5, LINC03014, THAP1, ATP5F1C, SCG3, KLHL27, ZNF148, SENP1, SLC39A7, TRIM32, RCL1,
FAM156A, AC022146.2, AC010654.1, MIR451B, ZFC3H1, ZNF774, ATPAF1, UBN1, N4BP2, EIF3G, RPP38, SRSF7, NIPSNAP1, ENSG00000258465, DUBR, FAM117B, TLE3, CCDC169, DNAJC6, VCL, RANBP1, TEAD2, SCRIB, MROH1, NR2F2,
ADPGK-AS1, NCKAP5L, TMEM248, WDR82, ARB2A, HK2, RIOK2, MRPL21, ANP32E, RIF1, GEM, AC233280.1, FGF13, ABI1, PABPC4, AC239799.1, DAZAP1, ASPH, ZSCAN9, SMIM29-AS1, RAP1GDS1, COX20, PRPF6, SLC35B1, ENSG00000257052,
ENSG00000260526, ENSG00000272556, XRCC4, SAMHD1, GUSBP2, MARCHF8, TSSK3, STIM1-AS1, STRN3, CHROMR, LEF1, PTGES3L, ENSG00000269514, ZFP37, FBXW5, FN3K, AC073896.4, GOSR1, TBCB, CDC50A, DCAF5, AREL1, HNRNPU, HUWE1, SOX13,
SMUG1, AC133552.5, KBTBD2, AL033504.1, TMEM208, TFIP11, COPS8, MIR4492, FNBP1L, GFM1, LRP11, TIGD1, RDM1P5, LINC00869, RNVU1-15, LOC100996437, PRIMPOL, XPO5, SF3B1, ENSG00000224441, ENSG00000277502, GTPBP1, TRPM4, RNF227, SHBG,
SMARCA5, ENSG00000276141, ANKRD17, CAPRIN2, ITPRIPL1, ENSG00000248161, KDM5C, UBA5, BTBD7, RNASEK, RPRD1A, DNAL1, SRRM2-AS1, AL157400.5, TUT4, ACO2, MRPL12, AC134772.1, LOC124901405, MAPKAPK2, WT1, SH3BGRL, RNVU1-14, KCTD12, TVP23C,
RNA5SP324, CCDC15, LGMN, MGAT4B, SESN3, ACTN1-DT, DGLUCY, AC142472.1, CCDC191, NFATC4, ENSG00000277922, CCDC159, TULP4, ZFYVE27, MBD1, AL034374.1, VSTM4, EPOR, RGS3, RPS11, FOXM1, ENSG00000262660, MRPL42, TXNDC2, ENSG00000235084,
GCFC2, MIR4530, RCOR1, SEPTIN7, PNPLA8, HBA1, PXDN, SERPINB1, CTR9, ZNF165, GPD2, TIFA, GALM, APOBEC3D, TBC1D15, ZNF43, MAP3K2-DT, KRABD2, FANCA, PNISR, ENSG00000260170, MIR548AW, PHLDB1, SORT1, NSMCE1,
MTHFS, PSMB7, ID1, CDC14B, AL353771.1, NRIP3-DT, DCLRE1B, ZDHHC14, UBE2Z, TIMP1, GBGT1, CDKN1B, AC010997.3, SSR2, ZNF16, ZNF593, MIR4515, ZNF888, ACTR1A, MAPRE1, LMNB1-DT, AL139099.4, BAHD1, MKRN3, KIF3A,
GMPPB, GLUD1, ENSG00000262481, MON2, AL353622.2, CD99L2, SLC2A3, LNC-LBCS, CALN1, TOP1MT, GNAQ, ENSG00000187172, METTL4, ZBED11, SLC25A24, XPOTP1, ENSG00000271741, ENSG00000140650, ZFAND1, PCBD1, XPNPEP1, PICALM, WDR13, PTPRH, APOC1,
MNMIP1, TCHP, ELP3, TNFAIP2, ZNF714, ENSG00000258285, RALB, SNHG25, ZNF398, HBZ, PGAP4, STAM-DT, ENSG00000273432, EIF3A, AC009570.1, ZNF485, SRSF9, CCDC186, XAB2, GMIP, SP4, ENSG00000267360, OTUD7A, TBC1D20, SYNM,
NDUFV2-AS1, RMP64, PGPEP1, PSAT1, NFIL3, KIFAP3, ZKSCAN1, ENSG00000179082, ZSCAN20, ENSG00000280187, GOSR2, RAB30, MRPS23, TSLIG1, ASPSCR1, RIT1, TLCD2, MPZ, COQ7, NFATC2, HNRNPUL2, ATP11A, KIF5B, KCNJ8, NDUFB10,
C3orf52, RABEP2, KIAA1671, ZCCHC14, USP12, PLCD1, ALKBH3, TBX1, KCNK5, MAP3K9, RPPH1, TIPIN, DDX11, GOPC, LINC02432, CCNB2, MYO16, DHRS12, AKR1B1, LINC02860, AL118558.3, ENSG00000229970, LINC00886, SMIM10L1, STT3A-AS1,
PAWR, TBX18, UEVLD, SLC7A6, ENSG00000234261, NCOA5, PTTG1IP, SLC7A6OS, AC244453.2, ENSG00000174840, TLCD4-RWDD3, ENSG00000265008, NR1H3, LCOR, TMEM250, SRGAP2C, TAMM41, ENSG00000280265, GMEB2, SEC61B, MED1, PCTP, CAMTA1, SOX9, MTCH2,
CNPPD1, WDSUB1, MIR4664, PIGA, CCDC9, SYDE2, ENSG00000277108, GPALPP1, ENSG00000234142, ETNK1, FOXRED1, GAPVD1, ENSG00000260430, ESCO2, ENDOD1, MSTO1, RGS16, SEC16A, MARF1, KIF18B, CCDC152, FASTKD4, PLEKHJ1, SH2D6, ENSG00000272752
